Organism: Mus musculus (genes given as human orthologs)
Source: Harmonizome dataset MPO Gene-Phenotype Associations
Set type: phenotype
Association: gene-phenotype associations from phenotyping studies of knockout mice
Measurement: association by various assays depending on phenotype

Genes (22):
ATM ATR COPS5 FANCA FANCC FANCG LIG4 MCM4 MCM8 MCM9 MDC1 MRE11 MYC NHEJ1 RAG1 RECQL REV3L RNF8 SIRT6 TP53 TP53BP1 XRCC4

Set: spontaneous chromosome breakage
chromosome breakage due to inherent instability of chromosomes (Mammalian Phenotype Ontology, MP_0004029)
Link: http://www.informatics.jax.org/searches/Phat.cgi?id=MP:0004029
